microRNA set: BMP Signaling Pathway in Eyelid Development
Species: Homo sapiens
Database: miEAA, miRPathDB WikiPathways mature

microRNAs (26):
- hsa-miR-133b
- hsa-miR-145-5p
- hsa-miR-125b-5p
- hsa-miR-216b-5p
- hsa-miR-200c-3p
- hsa-miR-27a-3p
- hsa-miR-203a-3p
- hsa-miR-27b-3p
- hsa-miR-155-5p
- hsa-miR-4783-5p
- hsa-miR-34c-5p
- hsa-miR-146a-5p
- hsa-miR-452-5p
- hsa-miR-200b-3p
- hsa-miR-34a-3p
- hsa-miR-146b-5p
- hsa-miR-574-3p
- hsa-miR-449a
- hsa-miR-219a-5p
- hsa-miR-30a-5p
- hsa-miR-34a-5p
- hsa-miR-139-5p
- hsa-miR-125a-5p
- hsa-miR-27a-5p
- hsa-miR-135a-5p
- hsa-miR-675-3p
